Organism: Mus musculus
Source: Alliance of Genome Resources curated wild-type expression
Aspect: anatomical structure

Genes expressed here (7):
- Aldh1a2 (aldehyde dehydrogenase family 1, subfamily A2): (TS13, RNA in situ) PMID:15652703
- Cited2 (Cbp/p300-interacting transactivator, with Glu/Asp-rich carboxy-terminal domain, 2): (TS13, RNA in situ) PMID:9533950
- Hoxb4 (homeobox B4): (TS17, RNA in situ) PMID:12736215; (TS17, immunohistochemistry) PMID:12736215
- Myf5 (myogenic factor 5): (TS15, immunohistochemistry) PMID:7929574
- Nav2 (neuron navigator 2): (TS15, RNA in situ) PMID:15158073
- Pax1 (paired box 1): (TS15, RNA in situ) PMID:7915533
- Prtg (protogenin): (TS13, RNA in situ) PMID:16881056

Further genes annotated to more specific terms (1):
Myog

Structure: somite 09
Identifier: EMAPA:16313
Parent terms: is a trunk somite; part of trunk paraxial mesenchyme
Child terms with annotated genes: somite 09 dermomyotome (2)
